Gene set: PMC10103953-media-1.xlsx-up-gene
Species: Homo sapiens
Database: Enrichr library Rummagene signatures
Study: PMC10103953
Set type: gene sets mined from supplementary tables of open-access papers
Resource: https://rummagene.com/

Labelled up (21):
AREG, CLDN4, CREM, CTSL, CTSV, EMP3, GAL, GEM, H1-2, HES1, HSPB8, ID2, IER3, NR1D1, PLCG2, PTGS2, RAB11FIP1, S100A6, SAT1, SERPINB9, TCIM
